GO term: nucleotide-sugar transmembrane transporter activity
Species: Dictyostelium discoideum
Database: Gene Ontology annotations
Description: Enables the transfer of a nucleotide-sugar from one side of a membrane to the other. A nucleotide-sugar is any nucleotide in which the distal phosphoric residue of a nucleoside 5'-diphosphate is in glycosidic linkage with a monosaccharide or monosaccharide derivative.
Identifier: GO:0005338
Parent terms: is a organophosphate ester transmembrane transporter activity; is a nucleobase-containing compound transmembrane transporter activity; is a carbohydrate derivative transmembrane transporter activity
Child terms with annotated genes: pyrimidine nucleotide-sugar transmembrane transporter activity (2); purine nucleotide-sugar transmembrane transporter activity (1)
Aspect: molecular function
Evidence codes: IBA biological aspect of ancestor

Genes annotated directly (1):
- DDB_G0276625 (hypothetical protein): enables, IBA

Further genes annotated to more specific terms (3):
- DDB_G0275061 (hypothetical protein)
- DDB_G0277007 (hypothetical protein)
- DDB_G0288929 (hypothetical protein)
